# signaling adaptor activity (GO:0035591)

Organism: Mus musculus
Source: miEAA, GO Annotations indirect mature

microRNAs (73):
- mmu-let-7b-5p
- mmu-miR-106a-5p
- mmu-miR-106b-5p
- mmu-miR-1187
- mmu-miR-1195
- mmu-miR-1198-5p
- mmu-miR-124-3p
- mmu-miR-125a-5p
- mmu-miR-125b-2-3p
- mmu-miR-125b-5p
- mmu-miR-136-5p
- mmu-miR-145a-5p
- mmu-miR-149-5p
- mmu-miR-17-5p
- mmu-miR-181a-5p
- mmu-miR-1912-3p
- mmu-miR-1931
- mmu-miR-19b-3p
- mmu-miR-1b-5p
- mmu-miR-20a-5p
- mmu-miR-223-3p
- mmu-miR-224-5p
- mmu-miR-24-3p
- mmu-miR-26a-5p
- mmu-miR-291a-5p
- mmu-miR-291b-5p
- mmu-miR-3065-5p
- mmu-miR-3082-5p
- mmu-miR-3089-5p
- mmu-miR-328-3p
- mmu-miR-329-3p
- mmu-miR-331-3p
- mmu-miR-340-5p
- mmu-miR-342-3p
- mmu-miR-343
- mmu-miR-3470a
- mmu-miR-3473c
- mmu-miR-3473d
- mmu-miR-34b-5p
- mmu-miR-362-3p
- mmu-miR-362-5p
- mmu-miR-376b-3p
- mmu-miR-377-3p
- mmu-miR-425-5p
- mmu-miR-448-5p
- mmu-miR-466a-5p
- mmu-miR-466d-5p
- mmu-miR-466e-5p
- mmu-miR-466f-3p
- mmu-miR-466i-3p
- mmu-miR-466i-5p
- mmu-miR-466k
- mmu-miR-466l-5p
- mmu-miR-466p-5p
- mmu-miR-467f
- mmu-miR-486a-5p
- mmu-miR-486b-5p
- mmu-miR-511-3p
- mmu-miR-5125
- mmu-miR-540-5p
- mmu-miR-543-3p
- mmu-miR-544-5p
- mmu-miR-664-3p
- mmu-miR-665-3p
- mmu-miR-669e-5p
- mmu-miR-674-5p
- mmu-miR-7a-5p
- mmu-miR-7b-5p
- mmu-miR-804
- mmu-miR-871-5p
- mmu-miR-883a-3p
- mmu-miR-883b-3p
- mmu-miR-93-5p
